Gene set: CMK115
Species: Homo sapiens
Database: Harmonizome dataset CCLE Cell Line Gene Expression Profiles
Description: cell line derived from haematopoietic_and_lymphoid_tissue (Cancer Cell Line Encyclopedia)
Set type: cell line
Association: gene-cell line associations by differential expression of gene across cell lines
Measurement: gene expression by microarray

High expression (531):
GYPB, TMEM232, CFAP210, GCSAML, SAMSN1, DCAF1, BTNL2, BMP2K, LOC340074, NAA80, CXXC1P1, GYPE, MS4A3, MRPL16, TXLNGY, RRN3P2, PCLAF, GAD1, WRN, TTC28-AS1, CHEK1, STON2, CSF2RB, PIK3CB, HDC,
MIR99AHG, GATA1, CR1L, MPIG6B, OTP, LTN1, ARHGAP6, CTTNBP2, P2RY1, LRTM1, INTS6-AS1, SOS1, U2AF1, RBM26, SNUPN, ALS2, SON, ZKSCAN3, NHEJ1, SYCP2L, OBI1, VASP, ZNF197, RRP1B, GUSBP5,
UTP14C, CRYZL1, PRKN, FREM1, STAM, CXorf38, PAXBP1, GP5, GNAS-AS1, DIS3, USP48, GABRA1, TRIM6, HNRNPDL, OSBPL6, THRAP3, PTPRA, CTNNBL1, FASTKD3, PPIH, MS4A2, SHANK3, HNRNPC, STXBP5, SETD4,
GP6, LOC401134, TRIM5, GJA4, TENT5D, RIPOR3, TAS2R14, USP15, PPIP5K2, HPGDS, ZNF256, SLC10A7, GGACT, DNAAF3, SEC24B-AS1, GABPA, HYAL3, ZC3H11D, PDE6G, GLOD5, ADCY7, PGBD4, ABCC4, STARD8, NDUFS4,
IRX1, IL23R, CETP, GYPA, VSIG4, ASIC4, TECRL, NIPSNAP3A, ANP32A, CPPED1, CKM, SMIM12, CCT8, CPA3, RAPGEF2, KLRG1, LDB1, C14orf39, CUTC, LTC4S, ZBTB26, INKA1, MPL, CRLS1, MACO1,
ARV1, NPAT, TMIGD2, AGPAT4, GATA2, VWDE, NUP43, FERMT3, CD33, PICALM, PDZD8, EIF1AY, SWT1, YOD1, AMMECR1, MIS18A, ZNF660, PSMG1, FCER1A, MS4A4A, ITGAM, RAB6B, ZFAND4, DACH1, MOB1B,
GGTA1P, SUCNR1, CNRIP1, UROD, MYL4, ADAM18, FAH, TMEM91, ATP5PO, IREB2, XK, RASGRP2, USP25, CRYBB2P1, SNHG4, HEPH, BACH1, PLVAP, GP1BA, MYCT1, SH3BGRL, HESX1, KIFAP3, PPIG, BTK,
SPC25, GPR65, UBR3, NDUFV3, MRTFA, HNRNPD, CD84, MRE11, FAM117A, ZNF749, CFP, DLEU1, OTOF, PTPN5, INE1, METTL5, RHCE, TUBB1, ZNF562, MORC3, KIT, CA1, ADM5, TIE1, SETMAR,
PPIL3, SLC35E2A, CACNA2D3, DYNC2I1, RPUSD4, DLK1, PRPF38A, HPSE2, ICAM4, COA7, SPMIP2, GAB3, SLC12A6, FANCI, RRP1, SELP, SYCP1, TEX15, ZNF721, ARRB1, FASTKD5, POLG, PROZ, MAGOHB, VPS36,
TAL1, DDX17, ROBO2, SNORA74A, ZNF207, ITGA2B, MCTP2, CRBN, TFRC, TANC1, KIAA1586, CD164, LRRC55, CHAF1B, NOP58, HCST, HBG2, VN1R5, HDAC8, ERMAP, DIP2A, ZNF544, DLGAP3, NXF3, MTSS1,
HFM1, SHPRH, EPB42, PLCB2, FLI1, PSMA4, RHAG, ANKRD55, TFR2, LRRC57, ADAMTS3, RWDD3, TFEC, PECAM1, CMTM5, LINC01565, SPTA1, GART, BTRC, LATS1, DEPDC4, SCAF4, AKAP19, ARID2, DOCK11,
INO80C, ACSM3, NCF4, CDH26, SLC40A1, ATP7B, RFESD, AFF1, SOSTDC1, UBOX5, CBFA2T3, PGBD2, TUSC1, SLC39A3, ACBD6, ZNF521, ESF1, ZNF792, TRPC7, TPR, GPR85, AQP10, FKSG29, LMO2, AGPAT4-IT1,
KCNH2, THUMPD1, SNORD114-3, NAALAD2, HMBOX1, COL23A1, PWP2, ZEB2, HMGCS1, LOC100506014, ZMYND8, DTHD1, SPRY3, THAP9, PHF14, ALAS2, POLR1H, TBCE, SMC1A, TTC7B, GAR1, KCNK17, CDADC1, SSB, TBC1D32,
COL2A1, LOC100506974, TWNK, MTMR14, USP16, MAN2A2, FAM124B, SVOPL, LRRC7, GLRA1, MORC2-AS1, LOC100505776, TIMM8A, LOC731424, MINPP1, RAD52, RBM41, GRID1, COL6A5, RCHY1, MCTS1, LOC100506374, RPAP3, PRMT2IP, GALC,
NFRKB, KLF1, CYP7A1, TESPA1, SPEF2, FAM30A, LY6G5C, ANAPC10, TMA16, NKAPP1, VSTM1, CLEC1B, BLM, C9orf78, FBXL13, NOLC1, AUNIP, TGIF2, SOD1, PSTPIP2, DEFB132, PLEKHA8P1, PNN, BLVRA, ZNF850,
PPP1R8, ST3GAL2, LOC286367, LYL1, ABHD2, PPRC1, MED28, CCRL2, KRABD4, HYCC2, LOC643201, RYR3, ZNF776, RBPMS2, DIPK1B, RRAGB, PEAR1, SLA2, ART4, MCM3AP, RGS18, LOC100506274, LAT, SUMO3, NLK,
ZNF345, RESF1, PTPRC, SNRPD3, TUBGCP5, SPN, RREB1, NTN1, FBXO4, FUNDC1, HELQ, LOC151174, KEL, ITGB3BP, METTL18, CRYBB2, CYTL1, NAT8B, RSRP1, CCAR1, CZIB, WTAP, ZNF202, ZNF678, DDX46,
CD200R1, PDE6H, FER, ZNF138, SIGLEC10, PRKCQ, NFE2, SLC39A8, ZNF789, GAPT, PFAS, HPS1, GNL3L, MCM8, CTAGE1, ZNF234, TTTY14, LOC100505658, HBBP1, HDAC7, ADPRM, FCER1G, MATK, ZSCAN12, HBQ1,
CELA3B, MTR, UXT, ULK3, SSTR5, FAM76B, AIF1, NUFIP2, TAF15, CTSW, KDM5D, DDX6, UBAC1, SMU1, PPBP, FOXRED1, MEIOB, CLECL1, NTRK1, ANK1, GABBR1, TTLL10, ZNF274, USP20, R3HCC1L,
ETS2, RIN3, PLCXD1, CIB3, SLC10A4, ZBTB44, DNMT3B, RASSF1, CENPC, PSMA1, MYH6, NUP133, SARS2, DYNLT5, MGA, B3GNT2, IGF2BP1, ASAH1, LRRC70, DNAJC6, FAM20B, TNFRSF4, FDXACB1, C5AR2, DNAJC8,
ARR3, UTP11, ZNF37BP, LOC440434, RGS6, MS4A6A, LOC143188, LCP2, SLC18A2, CLCN4, ZNF77, PTGER3, BNIP2, CLEC2B, POU4F1, BRWD3, NPM3, MYO16, PRP4K, SLC19A1, TYROBP, ITGA4, HPGD, MOS, CD226,
ZBTB16, LINC00528, AKAP8, KRIT1, RRN3, SRSF4

Low expression (198):
KCTD1, FDCSP, CFAP96, HEXIM2, SLCO1B1, PGM1, LEMD2, WFS1, H6PD, TRPT1, SAT2, ATP6V1D, SEPTIN12, FLJ41757, PIAS3, FAM120A, RALGAPB, IFT43, SHANK1, PCK2, HDHD5, SPTAN1, FSIP2, FGF23, PYCR3,
TESK1, ADCK2, SCMH1, CRTC2, DUSP16, WFDC6, KATNIP, OS9, CPNE3, DMPK, KIF1C, ABCA17P, STX1A, MTA3, SNX27, TRIB1, CXCL14, EFHC1, PPP2R5B, AMDHD2, TIGAR, CLEC4G, ARHGAP12, CDIPT, CCDC50,
HIBADH, GARIN1A, ZFAND5, SNED1, RRAGA, BASP1-AS1, LOC730098, THAP10, TMEM243, SLC39A13, MPZL1, CAMSAP2, HELZ2, UBTD2, TK2, GTSE1-DT, UBE2H, CLTCL1, KLHL9, USP31, TOB1, RPGRIP1L, HAND2-AS1, SLC22A5, DIPK1A,
MAP3K6, PAWR, SLC36A4, KIF3B, TMEM14A, IL17RA, GPAA1, UCK1, KCNK12, ABHD15, SLC15A1, MT1G, EMC9, AP2A2, PLS3, MANBAL, CASK, SH2D6, FBXL18, ATG101, FAM186A, PCDHB15, PRPF40B, SPRYD4, PABPC1L,
NINJ1, STAM2, KLHL27, TEX55, TECPR2, GALNS, SURF4, CTIF, FAM120AOS, IFT57, SPAG1, TOP1MT, AKTIP, MFN1, C4orf36, ANG, APLP1, BLCAP, RHBDD2, DAND5, NUP214, CRELD1, SMAD7, PRELID3A, TSSC4,
ADCY3, LRFN3, TSPO2, STK36, LOC100507065, PTPRF, UNC119B, TUSC7, TRIOBP, MYH8, DRC12, WASL, IPPK, SYAP1, SMR3B, TERB1, DIAPH2, IQCF4P, IFT81, KDELR2, NPC1, HRAS, PCNX2, FAM66C, FIG4,
ZNF654, WFDC13, ESRRB, RAB27A, SLC12A4, APP, MAP10, SEMA4F, SLC4A3, NNAT, TRAF3IP2, SGPL1, CHMP2B, SGSH, ADH1A, NT5C3B, LGMN, SACK1B, PIMREG, GARRE1, IFIT5, LOC100506083, RABAC1, CBX6, LAMB4,
DCUN1D3, URGCP, CDR2L, LITAF, ZDBF2, LPP, ASAP2, YWHAZ, TP53, APBB2, PODN, LRRC49, BMPR2, UBQLN1, ORMDL2, NKX2-1-AS1, TMEM208, SPATA2L, PMM1, FAM220A, PGBDF, KCNG2, GOLM1
